Set: AKT1
Organism: Homo sapiens
Source: Enrichr library KEA 2015
Set type: substrates of a kinase
Resource: http://amp.pharm.mssm.edu/Enrichr

Genes (209):
ACAP1, ACIN1, ACLY, ADRB2, AGAP2, AKT1, AKT1S1, ALYREF, AR, ARFIP2, ARHGAP22, ATXN1, BAD, BCL10, BCL2L11, BRAF, BRCA1, CARHSP1, CASP9, CBY1, CCDC88A, CCT2, CDC25B, CDCA7, CDK13,
CDK2, CDKN1A, CDKN1B, CDKN1C, CELF1, CFLAR, CHEK1, CHUK, CLASRP, CLK2, COPS6, CREB1, CREBBP, CTNNB1, CTNND2, CYTH2, DLC1, DLGAP2, DNMT1, EDC3, EEF2K, EIF2AK3, EIF4B, EIF4EBP1, EMSY,
EP300, EPHA2, ESR1, ESR2, ESRRG, EZH2, FANCA, FAS, FLNA, FLNC, FOXA2, FOXG1, FOXO1, FOXO3, FOXO4, GAB2, GATA1, GATA2, GOLGA3, GRB10, GRIN2C, GSK3A, GSK3B, GTF3C1, H2BC3,
H3-3B, HAND1, HJURP, HK2, HMOX1, HNRNPA1, HSPB1, HTRA2, HTT, ILF3, IRAK1, IRS1, IRS2, ITGB3, ITSN1, KCNH2, KHSRP, LBR, LMNA, LMO7, LTB4R2, MAP1S, MAP2, MAP2K4, MAP3K11,
MAP3K3, MAP3K5, MAP3K8, MDM2, MDM4, METTL1, MST1R, MTOR, MXD1, MYT1, NCF1, NCF4, NCOR1, NDRG2, NEDD4L, NFATC2, NIBAN1, NOS3, NR3C1, NR4A1, NUAK1, OPRM1, PACS2, PAK1, PALLD,
PCBP1, PDCD4, PDE3A, PDE3B, PEA15, PFKFB2, PFKFB3, PHF20, PIKFYVE, PKMYT1, PLCB3, PLCG1, PNISR, PPARGC1A, PPARGC1B, PPP1CA, PPP1R1A, PRICKLE3, PRKAA2, PRKD1, PRPF19, PRPH, PTEN, PTPN1, PTPN12,
RAC1, RAF1, RANBP3, RARA, RGCC, RICTOR, RNF11, RPS3, RPS3P2, RPS6, RUNX2, RYR2, S1PR1, SAP30, SH2B2, SH3BP4, SH3RF1, SIK2, SKI, SLC9A1, SMARCC1, SMARCC2, SOX2, SRPK2, SRRM2,
SRSF10, SRSF2, SRSF7, SSB, STK3, STK4, SYN1, SYTL1, TAL1, TBC1D1, TBC1D4, TERF1, TERT, THRA, TJP2, TKT, TOPBP1, TP53RK, TRA2B, TSC2, TTC3, TWIST1, UBN1, USP8, VCP,
VIM, WEE1, WNK1, XIAP, YAP1, YBX1, YWHAZ, ZFP36L1, ZYX
